# agerafenib

Organism: Homo sapiens
Source: Probes & Drugs

Targets (42):
- ABL1 (ABL proto-oncogene 1, non-receptor tyrosine kinase): biochemical pActivity 8.22; cellular pActivity 8.52
- ABL2 (ABL proto-oncogene 2, non-receptor tyrosine kinase): biochemical pActivity 7.52
- BCR (BCR activator of RhoGEF and GTPase): biochemical pActivity 7.39
- BRAF (B-Raf proto-oncogene, serine/threonine kinase): inhibitor; biochemical pActivity 7.44; cellular pActivity 7.26; drug target
- CCDC6 (coiled-coil domain containing 6): biochemical pActivity 8.82
- CSF1R (colony stimulating factor 1 receptor): cellular pActivity 8.05
- CYP2C19 (cytochrome P450 family 2 subfamily C member 19): biochemical pActivity 5.47
- DDR1 (discoidin domain receptor tyrosine kinase 1): biochemical pActivity 6.91
- DDR2 (discoidin domain receptor tyrosine kinase 2): biochemical pActivity 6.74
- EGFR (epidermal growth factor receptor): cellular pActivity 7.66
- EPHA2 (EPH receptor A2): biochemical pActivity 6.84; cellular pActivity 7.85
- EPHA5 (EPH receptor A5): biochemical pActivity 6.4
- EPHB4 (EPH receptor B4): biochemical pActivity 5.01
- FER (FER tyrosine kinase): biochemical pActivity 6.01
- FLT1 (fms related receptor tyrosine kinase 1): biochemical pActivity 7.85
- FLT3 (fms related receptor tyrosine kinase 3): biochemical pActivity 6.26
- FRK (fyn related Src family tyrosine kinase): biochemical pActivity 6.07
- JAK2 (Janus kinase 2): cellular pActivity 5.33
- KDR (kinase insert domain receptor): biochemical pActivity 7.77; cellular pActivity 8.1
- KIT (KIT proto-oncogene, receptor tyrosine kinase): biochemical pActivity 8.62; cellular pActivity 8.7
- LCK (LCK proto-oncogene, Src family tyrosine kinase): cellular pActivity 8.7
- LYN (LYN proto-oncogene, Src family tyrosine kinase): biochemical pActivity 6.11
- MAP2K1 (mitogen-activated protein kinase kinase 1): cellular pActivity 5.15
- MAP2K2 (mitogen-activated protein kinase kinase 2): cellular pActivity 5.08
- MAP3K20 (mitogen-activated protein kinase kinase kinase 20): biochemical pActivity 6.0
- MAP4K2 (mitogen-activated protein kinase kinase kinase kinase 2): biochemical pActivity 5.55
- MAP4K5 (mitogen-activated protein kinase kinase kinase kinase 5): biochemical pActivity 4.7
- MAPK10 (mitogen-activated protein kinase 10): biochemical pActivity 6.42
- MAPK11 (mitogen-activated protein kinase 11): biochemical pActivity 6.06
- MAPK14 (mitogen-activated protein kinase 14): biochemical pActivity 6.25
- MAPK8 (mitogen-activated protein kinase 8): biochemical pActivity 5.83
- MAPK9 (mitogen-activated protein kinase 9): biochemical pActivity 6.83
- MAPKAPK2 (MAPK activated protein kinase 2): biochemical pActivity 6.31
- MET (MET proto-oncogene, receptor tyrosine kinase): cellular pActivity 6.29
- MYLK (myosin light chain kinase): biochemical pActivity 5.57
- NCOA4 (nuclear receptor coactivator 4): biochemical pActivity 9.39
- PDGFRB (platelet derived growth factor receptor beta): cellular pActivity 8.7
- RAF1 (Raf-1 proto-oncogene, serine/threonine kinase): inhibitor; biochemical pActivity 7.41; cellular pActivity 7.41
- RET (ret proto-oncogene): inhibitor; biochemical pActivity 8.15; cellular pActivity 8.7
- RIPK2 (receptor interacting serine/threonine kinase 2): biochemical pActivity 6.36
- RIPK3 (receptor interacting serine/threonine kinase 3): biochemical pActivity 6.61
- SMO (smoothened, frizzled class receptor): biochemical pActivity 6.73
